spliceosome conformational change to release U4 (or U4atac) and U1 (or U11)
Drosophila melanogaster, Gene Ontology annotations

Rearrangement of the pre-catalytic spliceosome containing U4 (or U4atac) and U1 (or U11) snRNPs to unpair U4 (or U4atac) from U6 (or U6atac) and release it from the spliceosomal complex along with U1 (or U11).

Identifier: GO:0000388
Parent terms: is a protein-RNA complex assembly; part of spliceosomal conformational changes to generate catalytic conformation
Aspect: biological process
Evidence codes: IBA biological aspect of ancestor

Genes annotated directly (1):
- Brr2 (Brr2 U5 snRNP complex subunit): involved in, IBA
